Organism: Xenopus tropicalis
Source: Gene Ontology annotations
Aspect: cellular component
Evidence codes: IBA biological aspect of ancestor; IEA electronic annotation; ISS sequence or structural similarity

Genes annotated directly (2):
- c1d (C1D nuclear receptor corepressor): part of, IBA
- exosc6: part of, ISS

Genes annotated directly: part of, IEA (6):
- dis3l
- exosc1
- exosc2
- exosc3
- exosc8
- exosc9

Further genes annotated to more specific terms (5):
exosc5, exosc10, exosc7, dis3, exosc4

GO term: exosome (RNase complex)
A ribonuclease complex that has 3-prime to 5-prime exoribonuclease activity and possibly endoribonuclease activity, producing 5-prime-phosphomonoesters. Participates in a multitude of cellular RNA processing and degradation events preventing nuclear export and/or translation of aberrant RNAs. Restricted to processing linear and circular single-stranded RNAs (ssRNA) only. RNAs with complex secondary structures may have to be unwound or pre-processed by co-factors prior to entering the complex, esp if the 3-prime end is structured.
Identifier: GO:0000178
Synonyms: exosome (ribonucleasease complex); exosome multienzyme ribonuclease complex
Parent terms: is a exoribonuclease complex; part of intracellular anatomical structure
Child terms with annotated genes: nuclear exosome (RNase complex) (11); cytoplasmic exosome (RNase complex) (10)
